Organism: Homo sapiens
Source: DisGeNET, all sources
Class: Disease or Syndrome

Score 0.1 to 0.3 (8):
- COX8A (cytochrome c oxidase subunit 8A)
- ACE (angiotensin I converting enzyme)
- F2 (coagulation factor II, thrombin)
- F5 (coagulation factor V)
- MTHFR (methylenetetrahydrofolate reductase)
- SERPINE1 (serpin family E member 1)
- PC (pyruvate carboxylase)
- PROC (protein C, inactivator of coagulation factors Va and VIIIa)

Score below 0.1, mostly text-mined (78):
SERPINC1, PROS1, F3, APC, LPA, APOE, THBD, APOH, F10, ITGB3, PLA2G1B, PLA2G2A, TFPI, PLA2G6, ANXA5, CPB2, F8, FGB, HFE, JAK2, PLG, VWF, VKORC1, C20orf181, ABO,
AGT, ATD, BCS1L, BMP1, TSPO, CASP3, CBS, CDSN, CHRM3, CPD, CYP2C9, DHFR, DPYD, F9, F13A1, FN1, GP1BA, GPI, HABP2, SERPIND1, HP, IL6, ITGA2, ITPR1, LPL,
ATXN3, NOS3, SLC67A1, SERPINB2, PRKN, SERPINA5, POR, PPP1R3C, PRCP, PRH1, PRH2, PTPRC, SAFB, SELE, SSAV1, VTN, ZFP36, HPSE, ADAMTS13, MMRN1, SH3BP4, MRPL37, UGT1A1, PGPEP1, PPP1R3B,
ZNF469, PGR-AS1, LOC102724560

Disease: Factor V Leiden mutation
UMLS: C0584960
